TRIP6 (Homo sapiens): relations recorded in curated interaction databases

TRIP6 interacts with AAR2 (BioGRID) [PMID 28515276]; ABI2 (IntAct/BioGRID) [PMID 25416956, 29892012]; ACTA1 (BioGRID) [PMID 14688263]; ADAMTSL4 (IntAct/BioGRID) [PMID 25416956]; ADAT3 (BioGRID) [PMID 33961781]; AFAP1L1 (IntAct/BioGRID) [PMID 17353931]; AHCYL1 (BioGRID) [PMID 22939629]; AJUBA (IntAct/BioGRID) [PMID 26186194, 28514442, 33961781]; ALPK2 (BioGRID) [PMID 33961781]; ANKRD10 (BioGRID) [PMID 35271311]; ANKRD27 (BioGRID) [PMID 35271311]; ANKRD55 (IntAct/BioGRID) [PMID 26186194, 28514442, 33961781]; AQP1 (IntAct/BioGRID/HPRD) [PMID 16189514, 25416956, 32296183]; ARAF (BioGRID) [PMID 29777862]; ARMC6 (BioGRID) [PMID 33961781]; ARNT2 (BioGRID) [PMID 24722188]; ATG7 (IntAct/BioGRID) [PMID 28514442, 33961781]; ATN1 (IntAct/BioGRID/HPRD) [PMID 16713569]; ATP23 (BioGRID) [PMID 25416956]; ATP5PO (IntAct/BioGRID) [PMID 25416956]; ATXN1 (IntAct/BioGRID/HPRD) [PMID 16713569, 32814053]; AURKA (BioGRID) [PMID 32989298]; AXIN1 (IntAct/BioGRID) [PMID 26871637]; BAG3 (IntAct/BioGRID) [PMID 32296183]; BCAR1 (IntAct/BioGRID/HPRD) [PMID 11782456, 14688263].
TRIP6 interacts with BEX2 (IntAct/BioGRID) [PMID 32296183]; BICD1 (BioGRID) [PMID 28718761]; BICD2 (BioGRID) [PMID 28718761]; BRD1 (BioGRID) [PMID 31753913]; BYSL (IntAct/BioGRID) [PMID 21516116, 25416956]; C11orf87 (IntAct/BioGRID) [PMID 32296183]; CATSPER1 (IntAct/BioGRID/HPRD) [PMID 16189514, 25416956, 32296183]; CBLC (BioGRID) [PMID 23145173]; CCDC120 (IntAct/BioGRID) [PMID 32296183]; CCDC187 (BioGRID) [PMID 32296183]; CCDC24 (IntAct/BioGRID) [PMID 32296183]; CCL21 (IntAct/BioGRID) [PMID 28514442, 33961781]; CCL5 (BioGRID) [PMID 21988832]; CCNF (BioGRID) [PMID 36114006]; CDH1 (BioGRID) [PMID 25468996]; CDKL1 (IntAct/BioGRID) [PMID 26186194, 28514442, 33961781]; CDPF1 (BioGRID) [PMID 33961781]; CECR2 (BioGRID) [PMID 31753913]; CEP128 (IntAct/BioGRID) [PMID 26638075]; CEP135 (IntAct/BioGRID) [PMID 26638075]; CEP170 (IntAct/BioGRID) [PMID 26638075]; CEP44 (IntAct/BioGRID) [PMID 26638075]; CEP57L1 (IntAct/BioGRID) [PMID 25416956]; CFTR (IntAct) [PMID 29924966, 36012204]; CGB3 (BioGRID) [PMID 33961781].
TRIP6 interacts with CGB5 (BioGRID) [PMID 33961781]; CGB8 (BioGRID) [PMID 33961781]; CIC (BioGRID) [PMID 29844126]; CLNS1A (BioGRID) [PMID 22939629]; CLUAP1 (BioGRID) [PMID 29615496]; CMBL (IntAct) [PMID 17353931]; CNTF (IntAct/BioGRID) [PMID 25416956]; CNTROB (IntAct/BioGRID) [PMID 26638075]; COPS5 (BioGRID) [PMID 26344197]; CPLX1 (BioGRID) [PMID 22939629]; CREB5 (IntAct/BioGRID) [PMID 25416956]; CRYBA4 (IntAct/BioGRID) [PMID 25910212]; CTAG2 (IntAct/BioGRID) [PMID 25416956, 31515488]; CUL3 (BioGRID) [PMID 35563538]; CYLD (BioGRID) [PMID 27591049]; DCLK1 (IntAct/BioGRID) [PMID 32707033]; DEF8 (IntAct/BioGRID) [PMID 28514442, 33961781]; DHX37 (BioGRID) [PMID 25416956]; DMRT3 (IntAct/BioGRID) [PMID 25416956]; DPP3 (BioGRID) [PMID 22863883]; DTX2 (IntAct/BioGRID) [PMID 25416956]; EFHC1 (IntAct/BioGRID) [PMID 25910212]; EFL1 (IntAct/BioGRID) [PMID 26186194, 28514442, 33961781]; EFTUD2 (BioGRID) [PMID 28515276]; EGFR (IntAct/BioGRID) [PMID 35384245].
TRIP6 interacts with EGLN2 (BioGRID) [PMID 22286099]; EGLN3 (BioGRID) [PMID 26972000]; ENTREP3 (BioGRID) [PMID 33961781]; EPDR1 (IntAct/BioGRID) [PMID 32296183]; ERBB2 (IntAct/BioGRID) [PMID 31980649]; ESR1 (IntAct/BioGRID) [PMID 31527615]; ESR2 (BioGRID) [PMID 29509190]; ETV6 (IntAct/BioGRID) [PMID 35140242]; EXOC3-AS1 (IntAct/BioGRID/HPRD) [PMID 16189514, 25416956]; EYA4 (BioGRID) [PMID 28675297]; FAM110D (BioGRID) [PMID 33961781]; FAM124B (IntAct/BioGRID/HPRD) [PMID 16189514]; FAM222B (IntAct/BioGRID) [PMID 32296183]; FARS2 (IntAct/BioGRID) [PMID 32296183]; FAS (BioGRID) [PMID 20876301]; FASLG (IntAct/BioGRID) [PMID 25416956]; FBLIM1 (BioGRID) [PMID 33961781]; FBXO10 (BioGRID) [PMID 33961781]; FGFR3 (IntAct) [PMID 34591642]; FGFR4 (IntAct/BioGRID) [PMID 35384245]; FGL1 (IntAct/BioGRID) [PMID 26186194, 28514442, 33961781]; FHL3 (IntAct/BioGRID/HPRD) [PMID 16189514]; FOXD4L1 (IntAct/BioGRID) [PMID 32296183]; FRS3 (IntAct/BioGRID) [PMID 25416956, 32296183]; G3BP1 (BioGRID) [PMID 26777405].
TRIP6 interacts with GAD1 (BioGRID) [PMID 26871637]; GAPDHS (IntAct/BioGRID) [PMID 26186194, 28514442, 33961781]; GARRE1 (BioGRID) [PMID 29395067]; GATA1 (IntAct/BioGRID) [PMID 25910212, 26186194, 28514442, 33961781, 35140242]; GDPD5 (BioGRID) [PMID 25416956, 33961781]; GFI1B (IntAct/BioGRID/HPRD) [PMID 16713569]; GGH (BioGRID) [PMID 22863883]; GIPC1 (IntAct/BioGRID) [PMID 29467281]; GLIS3 (IntAct/BioGRID) [PMID 32296183]; GNAI2 (IntAct/BioGRID) [PMID 25416956]; GNE (IntAct/BioGRID) [PMID 32296183]; GNS (BioGRID) [PMID 35831314]; GPS2 (IntAct/BioGRID) [PMID 32296183]; GRB10 (IntAct/BioGRID) [PMID 31980649]; GSE1 (IntAct/BioGRID) [PMID 25416956, 29892012]; HCK (IntAct/BioGRID) [PMID 32296183]; HLA-DPB1 (BioGRID) [PMID 25416956]; HNRNPK (BioGRID) [PMID 35831314]; HOXA1 (IntAct/BioGRID/HPRD) [PMID 16189514, 31515488]; HOXA9 (IntAct/BioGRID/HPRD) [PMID 16189514, 19060904, 33961781]; HOXB9 (IntAct/BioGRID) [PMID 25416956]; HOXC8 (IntAct/BioGRID) [PMID 32296183]; HSD17B10 (BioGRID) [PMID 26344197]; HSPA1A (BioGRID) [PMID 32687490]; HSPA1B (BioGRID) [PMID 32687490].
TRIP6 interacts with HSPA7 (BioGRID) [PMID 32687490]; HSPA9 (BioGRID) [PMID 35831314]; HTT (IntAct) [PMID 32814053]; HYKK (IntAct/BioGRID) [PMID 25416956]; IAPP (BioGRID) [PMID 33961781]; IGFBP1 (IntAct/BioGRID) [PMID 28514442, 33961781]; IKBKG (IntAct/BioGRID) [PMID 30561431]; IL16 (IntAct/BioGRID) [PMID 21516116]; ILF3 (BioGRID/HPRD) [PMID 16189514]; INCA1 (IntAct/BioGRID) [PMID 25416956]; IP6K3 (IntAct/BioGRID) [PMID 32296183]; IQCN (IntAct/BioGRID/HPRD) [PMID 16189514]; ITGB4 (IntAct/BioGRID) [PMID 32296183]; KCTD5 (IntAct/BioGRID) [PMID 17353931]; KCTD9 (IntAct/BioGRID) [PMID 32296183]; KIF1A (IntAct/BioGRID) [PMID 24722188]; KIF5A (IntAct/BioGRID) [PMID 26186194, 28514442, 33961781]; KIF5B (IntAct/BioGRID) [PMID 26186194, 28514442, 33961781]; KIF5C (IntAct/BioGRID) [PMID 26186194, 28514442, 33961781]; KIR2DL4 (IntAct/BioGRID) [PMID 25416956]; KLC1 (IntAct/BioGRID) [PMID 26186194, 28514442, 33961781]; KLC4 (IntAct/BioGRID) [PMID 26186194, 28514442, 33961781]; KLK15 (IntAct/BioGRID) [PMID 25416956]; KPRP (IntAct/BioGRID) [PMID 32296183]; KRT10 (BioGRID) [PMID 7776974].
TRIP6 interacts with KRT31 (BioGRID) [PMID 33961781]; KRT39 (BioGRID) [PMID 33961781]; KRTAP26-1 (IntAct/BioGRID) [PMID 25416956]; LATS1 (BioGRID) [PMID 34079125]; LIMD1 (IntAct/BioGRID) [PMID 26186194, 28514442, 33961781]; LIMS1 (IntAct/BioGRID) [PMID 26186194, 28514442, 33961781]; LMNB2 (BioGRID) [PMID 35831314]; LMO2 (IntAct/BioGRID) [PMID 25416956]; LNX1 (IntAct/BioGRID) [PMID 32296183]; LPAR2 (BioGRID/HPRD) [PMID 14688263, 16624523, 19293149]; LPXN (IntAct/BioGRID) [PMID 28514442, 33961781]; LRFN4 (IntAct/BioGRID) [PMID 28514442, 33961781]; LYZ (IntAct) [PMID 17353931]; MAPKBP1 (IntAct/BioGRID) [PMID 25416956]; MARF1 (BioGRID) [PMID 29395067]; MED19 (BioGRID) [PMID 33961781]; MEMO1 (IntAct/BioGRID) [PMID 25416956]; METTL17 (IntAct/BioGRID) [PMID 21516116, 25416956, 29892012]; MEX3B (BioGRID) [PMID 29395067]; MIB2 (BioGRID) [PMID 33961781]; MIEN1 (IntAct/BioGRID) [PMID 32296183]; MIIP (IntAct/BioGRID) [PMID 32296183]; MISP (IntAct/BioGRID) [PMID 32296183]; MOB1A (IntAct/BioGRID) [PMID 17353931]; MOV10 (BioGRID) [PMID 22658674].
TRIP6 interacts with MRM3 (IntAct/BioGRID) [PMID 17353931]; MSRB3 (IntAct/BioGRID) [PMID 25416956]; MVP (BioGRID) [PMID 24722188]; MYC (BioGRID) [PMID 29467282]; MYPN (BioGRID) [PMID 33961781]; NCK2 (IntAct/BioGRID/HPRD) [PMID 16189514, 25416956, 31515488, 32296183]; NDP (BioGRID) [PMID 33961781]; NEDD9 (IntAct/BioGRID/HPRD) [PMID 11782456, 16624523, 25416956]; NEU4 (IntAct/BioGRID) [PMID 21516116, 25416956]; NHERF2 (BioGRID) [PMID 19293149]; NR1D2 (IntAct/BioGRID) [PMID 32296183]; NSMF (IntAct/BioGRID) [PMID 32296183]; NTRK3 (IntAct/BioGRID) [PMID 35384245]; NUP210 (BioGRID/HPRD) [PMID 11782456]; NUP35 (BioGRID) [PMID 32344865]; ODF1 (BioGRID/HPRD) [PMID 12533418]; ODF2 (IntAct/BioGRID) [PMID 26638075]; OGFOD3 (IntAct/BioGRID) [PMID 26186194, 28514442, 33961781]; OIP5 (IntAct/BioGRID) [PMID 25416956, 31515488]; OTUB2 (BioGRID) [PMID 25416956]; OTX1 (IntAct/BioGRID) [PMID 32296183]; P4HB (IntAct/BioGRID) [PMID 17353931]; PAFAH1B2 (BioGRID) [PMID 22863883]; PARP1 (BioGRID) [PMID 35013556]; PATZ1 (IntAct/BioGRID) [PMID 32296183].
TRIP6 interacts with PCBP1 (BioGRID) [PMID 26344197]; PCBP2 (BioGRID) [PMID 26344197]; PDGFRB (IntAct/BioGRID) [PMID 25416956]; PDLIM4 (IntAct/HPRD) [PMID 10826496]; PDLIM7 (IntAct/BioGRID) [PMID 26186194, 28514442, 33961781]; PER1 (IntAct/BioGRID) [PMID 32296183]; PFN1 (BioGRID) [PMID 33596420]; PGK1 (BioGRID) [PMID 26344197]; PHYHIP (IntAct/BioGRID) [PMID 26186194, 28514442, 33961781]; PIGS (IntAct/BioGRID) [PMID 32296183]; PIH1D1 (BioGRID) [PMID 28515276]; PIN1 (IntAct/BioGRID) [PMID 25416956]; PKN2 (IntAct) [PMID 10826496]; PLEKHA4 (BioGRID) [PMID 31091453]; PLEKHN1 (IntAct/BioGRID) [PMID 32296183]; POM121 (IntAct/BioGRID/HPRD) [PMID 16189514, 32296183]; POM121C (BioGRID/HPRD) [PMID 16189514, 32296183]; POM121L1P (IntAct) [PMID 25416956]; POM121L4P (BioGRID) [PMID 25416956]; POT1 (BioGRID) [PMID 20634563]; PPDPF (BioGRID) [PMID 34975328]; PPP1R16A (IntAct/BioGRID/HPRD) [PMID 16189514, 19060904]; PPP2R3A (BioGRID) [PMID 33961781]; PRKAA1 (IntAct/BioGRID) [PMID 25416956]; PRKAA2 (IntAct/BioGRID/HPRD) [PMID 16624523, 19616115, 25416956].
TRIP6 interacts with PRKN (BioGRID) [PMID 35256949, 35509820, 35987950]; PSMC4 (IntAct) [PMID 17353931]; PTK2 (BioGRID/HPRD) [PMID 14688263]; PTPN13 (IntAct/BioGRID/HPRD) [PMID 10400701, 10826496]; PTPN14 (IntAct/BioGRID) [PMID 32296183]; PTPN21 (IntAct/BioGRID) [PMID 27432908, 27880917, 28675297]; PTPN6 (BioGRID) [PMID 26344197]; PXN (IntAct/BioGRID/HPRD) [PMID 14688263, 31980649]; PYGO2 (BioGRID) [PMID 26344197]; RAB39B (IntAct/BioGRID) [PMID 28514442, 33961781]; RAD23A (IntAct/BioGRID) [PMID 21516116, 25416956]; RANBP3L (IntAct/BioGRID) [PMID 32296183]; RBL1 (IntAct) [PMID 17353931]; RELA (BioGRID) [PMID 20876301]; RERE (HPRD) [PMID 11782456]; RFX3 (IntAct/BioGRID) [PMID 25416956]; RHOA (IntAct/BioGRID) [PMID 25416956]; RHOB (BioGRID) [PMID 33961781]; RHOQ (IntAct/BioGRID) [PMID 25416956, 31515488]; RIGI (BioGRID) [PMID 32513696]; RIN3 (IntAct/BioGRID) [PMID 32552912]; RIPPLY2 (IntAct/BioGRID) [PMID 28514442, 33961781]; RND2 (BioGRID) [PMID 31871319]; RNF113A (BioGRID) [PMID 35819319]; RNF213 (IntAct/BioGRID) [PMID 25416956].
TRIP6 interacts with RNF214 (BioGRID) [PMID 25416956]; RNF31 (BioGRID) [PMID 27545878]; RNF4 (BioGRID) [PMID 32521226]; RNF43 (BioGRID) [PMID 34702444]; ROR2 (IntAct/BioGRID) [PMID 35384245]; RPGRIP1L (IntAct/BioGRID) [PMID 26638075]; RPS14 (IntAct/BioGRID) [PMID 17353931]; RRP1B (IntAct) [PMID 20926688]; S1PR1 (BioGRID) [PMID 19293149]; SAFB2 (IntAct/BioGRID) [PMID 28514442, 33961781]; SAXO1 (IntAct/BioGRID) [PMID 25416956]; SCAND1 (IntAct/BioGRID) [PMID 32296183]; SCRIB (IntAct/HPRD) [PMID 16137684]; SERBP1 (IntAct) [PMID 17353931]; SERPINH1 (BioGRID) [PMID 22939629]; SETDB1 (IntAct/BioGRID) [PMID 32296183]; SGTA (BioGRID) [PMID 22863883]; SH2D3C (IntAct/BioGRID) [PMID 31980649]; SHFL (BioGRID) [PMID 33961781]; SHISA3 (BioGRID) [PMID 33961781]; SHISA6 (IntAct/BioGRID) [PMID 32296183]; SHMT2 (BioGRID) [PMID 22658674]; SIK3 (IntAct/BioGRID) [PMID 21516116, 25416956]; SLC15A3 (BioGRID) [PMID 25416956]; SLC25A6 (IntAct/BioGRID) [PMID 25416956].
TRIP6 interacts with SMAD1 (BIND/HPRD) [PMID 15761153]; SMG9 (IntAct/BioGRID) [PMID 32296183]; SNAI1 (IntAct/BioGRID) [PMID 31515488, 32296183]; SNX27 (BioGRID) [PMID 34315543]; SNX3 (BioGRID) [PMID 26344197]; SON (HPRD) [PMID 11782456]; SQSTM1 (BioGRID) [PMID 34079125]; SRC (BioGRID/HPRD) [PMID 14688263]; SRXN1 (BioGRID) [PMID 22939629]; SSX2IP (IntAct/BioGRID) [PMID 26638075]; ST6GALNAC4 (BioGRID) [PMID 33961781]; STAC (IntAct/BioGRID) [PMID 18654987]; STAU1 (BioGRID) [PMID 36232890]; STIL (IntAct/BioGRID) [PMID 26638075, 34079125]; STIP1 (BioGRID) [PMID 26344197]; STK16 (IntAct/BioGRID) [PMID 25416956]; STOM (IntAct/BioGRID) [PMID 17353931]; SULT1A1 (BioGRID) [PMID 22939629]; SUN1 (IntAct/BioGRID) [PMID 26186194, 28514442, 33961781]; SVIL (BioGRID) [PMID 16880273]; SYNE3 (BioGRID) [PMID 34079125]; SYNGAP1 (HPRD) [PMID 11782456]; TAB1 (BioGRID) [PMID 21988832]; TAF7L (BioGRID) [PMID 33961781]; TANK (IntAct/BioGRID) [PMID 30561431].
TRIP6 interacts with TBC1D10B (BioGRID) [PMID 26186194]; TBC1D22B (IntAct/BioGRID) [PMID 32296183]; TCAF1 (IntAct/BioGRID) [PMID 21516116, 25416956]; TEKT4 (IntAct/BioGRID) [PMID 25416956, 31515488]; TENT5C (IntAct/BioGRID/HPRD) [PMID 16189514]; TERF2 (BioGRID) [PMID 20634563]; TEX19 (BioGRID) [PMID 33961781]; TFAP2C (IntAct) [PMID 24835590]; THRAP3 (IntAct/BioGRID) [PMID 17353931]; THRB (HPRD) [PMID 7776974]; TIE1 (IntAct/BioGRID) [PMID 32296183]; TINF2 (BioGRID) [PMID 20634563]; TIPARP (BioGRID) [PMID 35439318]; TJP2 (BioGRID) [PMID 34079125]; TLE5 (IntAct/BioGRID) [PMID 32296183]; TLN1 (BioGRID) [PMID 22939629]; TLR2 (HPRD) [PMID 15657077]; TMSB4X (BioGRID) [PMID 25416956]; TNIP2 (BioGRID) [PMID 27609421]; TNS2 (BioGRID) [PMID 28675297]; TOLLIP (BioGRID) [PMID 22939629]; TPM3 (BioGRID) [PMID 25416956]; TPM4 (BioGRID/HPRD) [PMID 11782456]; TPT1 (BioGRID) [PMID 35831314]; TRAF3IP2 (IntAct/BioGRID) [PMID 25416956].
TRIP6 interacts with TRAPPC2L (IntAct/BioGRID) [PMID 25416956]; TRIM29 (IntAct/BioGRID) [PMID 25416956]; TRIM37 (BioGRID) [PMID 32908313]; TRIM67 (BioGRID) [PMID 36215168]; TRIP11 (IntAct) [PMID 17353931]; TSGA10IP (IntAct/BioGRID) [PMID 32296183]; TSSK3 (IntAct/BioGRID) [PMID 32296183]; TTC1 (BioGRID) [PMID 22939629]; TTC23 (IntAct/BioGRID) [PMID 32296183]; TTLL10 (IntAct/BioGRID) [PMID 25416956]; TTLL12 (BioGRID) [PMID 22939629]; TXN2 (IntAct/BioGRID) [PMID 25416956]; TXNDC5 (BioGRID) [PMID 25416956]; UBA2 (BioGRID) [PMID 22939629, 33961781]; UBE2C (BioGRID) [PMID 22939629]; UBE4B (BioGRID) [PMID 22939629]; UBQLN2 (BioGRID) [PMID 33277362]; UFM1 (BioGRID) [PMID 22939629]; UNK (BioGRID) [PMID 22939629]; USP2 (IntAct/BioGRID) [PMID 32296183]; VASN (IntAct/BioGRID) [PMID 32296183]; VCL (IntAct/BioGRID/HPRD) [PMID 16189514, 21516116, 34079125]; VCP (BioGRID) [PMID 29540532]; WT1-AS (IntAct/BioGRID) [PMID 25416956]; WTIP (IntAct/BioGRID) [PMID 26186194, 28514442, 33961781].
TRIP6 interacts with WWOX (BioGRID) [PMID 30619736]; XPO1 (BioGRID) [PMID 26673895]; YAP1 (IntAct/BioGRID) [PMID 25796446, 35044719]; YPEL3 (BioGRID) [PMID 25416956]; YWHAH (IntAct/BioGRID) [PMID 36931259]; ZBP1 (BioGRID) [PMID 25416956]; ZFP36 (BioGRID) [PMID 29395067]; ZFYVE1 (BioGRID) [PMID 33961781]; ZIC1 (IntAct/BioGRID) [PMID 32296183]; ZMYM6 (BioGRID) [PMID 33961781]; ZNF346 (BioGRID) [PMID 33961781]; ZNF384 (IntAct/BioGRID) [PMID 26186194, 28514442, 33961781]; ZNF541 (IntAct/BioGRID) [PMID 32296183]; ZNF576 (BioGRID) [PMID 33961781]; ZNF580 (IntAct/BioGRID) [PMID 32296183]; ZNF581 (IntAct/BioGRID) [PMID 32296183]; ZNF688 (BioGRID) [PMID 26871637]; ZNF785 (IntAct/BioGRID) [PMID 26871637, 32296183]; ZNRD2 (BioGRID) [PMID 22939629]; ZYX (IntAct) [PMID 11423549].
TRIP6 is in a complex with LPAR2 (CORUM) [PMID 19293149]; NHERF2 (CORUM) [PMID 19293149].